Organism: Nakaseomyces glabratus CBS 138
Source: Gene Ontology annotations
Aspect: molecular function
Evidence codes: IDA direct assay; IEA electronic annotation

Genes annotated directly (1):
- ARO8: enables, IDA PMID:20199593

Genes annotated directly: enables, IEA (7):
CAGL0D04026g CAGL0D01892g CAR2 ARG8 AAT1 CAGL0L12254g CAGL0J04554g

Further genes annotated to more specific terms (1):
BAT2

GO term: transaminase activity
Catalysis of the transfer of an amino group to an acceptor, usually a 2-oxo acid.
Identifier: GO:0008483
Synonyms: aminotransferase activity
Parent terms: is a transferase activity, transferring nitrogenous groups
Child terms with annotated genes: 4-aminobutyrate:2-oxoglutarate transaminase activity (1); amino acid transaminase activity (2)
